protein tyrosine phosphatase activity (GO:0004725)
Caenorhabditis elegans, WormEnrichr library GO Molecular Function AutoRIF

Set type: genes linked to the term through PubMed papers that mention both

Genes (75):
age-1 apl-1 atg-18 atg-2 B0280.11 C06A6.4 cdc-25.1 cdc-25.2 cdc-25.3 cdk-1 ced-10 ced-7 ced-9 ceh-34 cel-1 chs-1 clr-1 cya-1 cya-2 daf-12 daf-14 daf-16 daf-18 daf-2 daf-7
daf-8 daf-9 dnj-11 egg-3 egg-4 egg-5 egl-1 egl-15 egl-3 epg-5 epg-6 eya-1 fem-3 fozi-1 gab-1 gfi-1 ida-1 kgb-1 let-23 let-60 let-756 let-92 lin-45 mab-5 mbk-2
moa-1 moa-2 mpk-1 mtm-1 mtm-3 mtm-6 mtm-9 pag-3 pgl-1 pgl-3 piki-1 pop-1 pqn-29 ptp-3 sdf-9 sem-5 sir-2.1 soc-1 spv-1 sur-6 tln-1 unc-31 vab-1 vhp-1 vps-34
